Transcription factor: KLF5 (KLF transcription factor 5) (part 3 of 4)
Species: Homo sapiens
Database: TFLink, small- and large-scale evidence

Targets, continued:
MRPS7, MRPS9, MRRF, MRS2, MRTFA, MRTFB, MRTO4, MS4A1, MS4A14, MS4A7, MS4A8, MSANTD2, MSANTD3, MSANTD4, MSH2, MSH3, MSH5, MSH6, MSI2, MSL1, MSL2, MSL3, MSLN, MSMB, MSMO1,
MSMP, MSRA, MSRB1, MSRB2, MSRB3, MST1, MST1R, MSTO1, MSX1, MSX2, MT-ATP6, MT-ATP8, MT-CO1, MT-CO2, MT-CO3, MT-CYB, MT-ND1, MT-ND2, MT-ND3, MT-ND4, MT-ND4L, MT-ND6, MT1A, MT1F, MT1G,
MT1H, MT1X, MT2A, MTA1, MTA2, MTA3, MTAP, MTARC1, MTARC2, MTBP, MTCH1, MTCH2, MTCL1, MTCL2, MTCP1, MTDH, MTERF1, MTERF2, MTERF3, MTERF4, MTF1, MTF2, MTFMT, MTFP1, MTFR1,
MTFR1L, MTFR2, MTG1, MTG2, MTHFD1, MTHFD1L, MTHFD2, MTHFD2L, MTHFR, MTHFS, MTHFSD, MTIF2, MTIF3, MTLN, MTM1, MTMR10, MTMR11, MTMR12, MTMR14, MTMR2, MTMR3, MTMR4, MTMR7, MTMR8, MTMR9,
MTNAP1, MTO1, MTOR, MTPN, MTR, MTRES1, MTREX, MTRF1, MTRF1L, MTRFR, MTRNR2L1, MTRNR2L8, MTRR, MTSS1, MTSS2, MTTP, MTURN, MTUS1, MTUS2, MTX1, MTX2, MTX3, MUC1, MUC12, MUC15,
MUC17, MUC20, MUC3A, MUC4, MUC5AC, MUC5B, MUCL3, MUL1, MUS81, MUTYH, MVB12A, MVB12B, MVD, MVK, MVP, MX1, MX2, MXD1, MXD3, MXD4, MXI1, MXRA7, MXRA8, MYADM, MYB,
MYBBP1A, MYBL1, MYBL2, MYBPC1, MYBPC2, MYBPHL, MYC, MYCBP, MYCBP2, MYCBPAP, MYCL, MYCN, MYD88, MYDGF, MYEF2, MYEOV, MYG1, MYH10, MYH11, MYH14, MYH9, MYL11, MYL12A, MYL12B, MYL3,
MYL5, MYL6, MYL6B, MYL9, MYLIP, MYLK, MYNN, MYO10, MYO15A, MYO15B, MYO18A, MYO18B, MYO19, MYO1A, MYO1B, MYO1C, MYO1D, MYO1E, MYO1G, MYO5A, MYO5B, MYO5C, MYO6, MYO7A, MYO7B,
MYO9A, MYO9B, MYOD1, MYOF, MYOM1, MYOM2, MYOM3, MYORG, MYPOP, MYRF, MYRIP, MYSM1, MYZAP, MZB1, MZF1, MZT1, MZT2A, MZT2B, N4BP1, N4BP2, N4BP2L1, N4BP2L2, N4BP3, NAA10, NAA15,
NAA16, NAA20, NAA25, NAA30, NAA35, NAA38, NAA40, NAA50, NAA60, NAA80, NAALADL1, NAALADL2, NAB1, NAB2, NABP1, NABP2, NACA, NACAD, NACC1, NACC2, NADK, NADK2, NADSYN1, NAE1, NAF1,
NAGA, NAGK, NAGLU, NAGPA, NAIF1, NAMPT, NANOS1, NANOS3, NANP, NANS, NAP1L1, NAP1L4, NAPA, NAPB, NAPEPLD, NAPG, NAPRT, NAPSA, NARF, NARS1, NARS2, NASP, NAT1, NAT10, NAT14,
NAT9, NATD1, NAV2, NAXD, NAXE, NBAS, NBDY, NBEA, NBEAL1, NBEAL2, NBL1, NBN, NBPF1, NBPF11, NBPF12, NBPF14, NBPF15, NBPF19, NBPF3, NBPF9, NBR1, NCALD, NCAM1, NCAPD2, NCAPD3,
NCAPG, NCAPG2, NCAPH, NCAPH2, NCBP1, NCBP2, NCBP2AS2, NCBP2L, NCBP3, NCDN, NCEH1, NCF4, NCK1, NCK2, NCKAP1, NCKAP5L, NCKIPSD, NCLN, NCMAP, NCOA1, NCOA2, NCOA3, NCOA4, NCOA5, NCOA6,
NCOA7, NCOR1, NCOR2, NCR3LG1, NCSTN, NDC1, NDC80, NDE1, NDEL1, NDFIP1, NDFIP2, NDNF, NDOR1, NDRG1, NDRG2, NDRG3, NDST1, NDST2, NDST3, NDUFA10, NDUFA11, NDUFA12, NDUFA13, NDUFA2, NDUFA3,
NDUFA5, NDUFA6, NDUFA7, NDUFA8, NDUFA9, NDUFAB1, NDUFAF1, NDUFAF2, NDUFAF3, NDUFAF4, NDUFAF5, NDUFAF6, NDUFAF7, NDUFAF8, NDUFB1, NDUFB10, NDUFB11, NDUFB2, NDUFB3, NDUFB4, NDUFB5, NDUFB6, NDUFB7, NDUFB8, NDUFB9,
NDUFC1, NDUFC2, NDUFC2-KCTD14, NDUFS1, NDUFS2, NDUFS3, NDUFS4, NDUFS5, NDUFS6, NDUFS7, NDUFS8, NDUFV1, NDUFV2, NDUFV3, NEBL, NECAB1, NECAB2, NECAB3, NECAP1, NECAP2, NECTIN1, NECTIN2, NECTIN3, NECTIN4, NEDD1,
NEDD4, NEDD4L, NEDD8, NEDD8-MDP1, NEDD9, NEFH, NEFL, NEFM, NEGR1, NEIL1, NEIL2, NEIL3, NEK1, NEK11, NEK2, NEK3, NEK4, NEK5, NEK6, NEK7, NEK8, NEK9, NELFA, NELFB, NELFCD,
NELFE, NELL2, NEMF, NEMP1, NEMP2, NENF, NEO1, NES, NET1, NETO2, NEU1, NEU2, NEU3, NEU4, NEURL1, NEURL1B, NEURL2, NEURL3, NEURL4, NEUROD4, NEUROG1, NEUROG2, NEUROG3, NEXN, NF1,
NF2, NFASC, NFAT5, NFATC1, NFATC2, NFATC2IP, NFATC3, NFATC4, NFE2, NFE2L1, NFE2L2, NFE2L3, NFIA, NFIB, NFIC, NFIL3, NFIX, NFKB1, NFKB2, NFKBIA, NFKBIB, NFKBID, NFKBIE, NFKBIL1, NFKBIZ,
NFRKB, NFS1, NFU1, NFX1, NFXL1, NFYA, NFYB, NFYC, NGDN, NGEF, NGLY1, NGRN, NHEJ1, NHERF1, NHERF2, NHLRC1, NHLRC2, NHLRC3, NHP2, NHS, NHSL1, NHSL3, NIBAN1, NIBAN2, NIBAN3,
NICN1, NICOL1, NID1, NIF3L1, NIFK, NIN, NINJ1, NINJ2, NINL, NIP7, NIPA1, NIPA2, NIPAL1, NIPAL2, NIPAL3, NIPAL4, NIPBL, NIPSNAP1, NIPSNAP2, NIPSNAP3A, NISCH, NIT1, NIT2, NKAIN1, NKAIN2,
NKAIN4, NKAP, NKAPD1, NKD2, NKIRAS1, NKIRAS2, NKPD1, NKRF, NKTR, NKX2-1, NKX2-5, NKX2-8, NKX3-2, NKX6-1, NLE1, NLGN1, NLGN2, NLK, NLN, NLRC3, NLRC5, NLRP1, NLRP12, NLRP14, NLRX1,
NMB, NMBR, NMD3, NME1, NME2, NME3, NME5, NME6, NME7, NME9, NMI, NMNAT1, NMNAT2, NMNAT3, NMRAL1, NMRK1, NMRK2, NMT1, NMT2, NNMT, NNT, NOA1, NOAZFP, NOB1, NOC2L,
NOC3L, NOC4L, NOCT, NOD1, NOD2, NOG, NOL10, NOL11, NOL12, NOL3, NOL4, NOL4L, NOL6, NOL7, NOL8, NOL9, NOLC1, NOM1, NOMO2, NONO, NOP10, NOP14, NOP16, NOP2, NOP53,
NOP56, NOP58, NOP9, NOPCHAP1, NOS1AP, NOS2, NOS3, NOSIP, NOSTRIN, NOTCH1, NOTCH2, NOTCH2NLA, NOTUM, NOVA1, NOVA2, NOX4, NOX5, NOXA1, NOXO1, NPAS1, NPAS2, NPAS3, NPAT, NPC1, NPC2,
NPDC1, NPEPL1, NPEPPS, NPHP1, NPHP3, NPHP4, NPHS1, NPIPB2, NPL, NPLOC4, NPM1, NPM3, NPPC, NPR3, NPRL2, NPRL3, NPSR1, NPTN, NPTX1, NPTXR, NPW, NPY1R, NQO1, NQO2, NR0B2,
NR1D1, NR1D2, NR1H2, NR1H3, NR2C1, NR2C2, NR2C2AP, NR2E3, NR2F1, NR2F2, NR2F6, NR3C1, NR3C2, NR4A1, NR4A2, NR4A3, NR6A1, NRARP, NRAS, NRBF2, NRBP1, NRBP2, NRCAM, NRDC, NRDE2,
NREP, NRF1, NRG1, NRG4, NRGN, NRIP1, NRIP2, NRL, NRM, NRN1, NRN1L, NRP1, NRP2, NRSN2, NRXN2, NRXN3, NSA2, NSD1, NSD2, NSD3, NSDHL, NSFL1C, NSG1, NSL1, NSMAF,
NSMCE1, NSMCE2, NSMCE3, NSMCE4A, NSMF, NSRP1, NSUN2, NSUN3, NSUN4, NSUN5, NSUN6, NSUN7, NT5C, NT5C2, NT5C3A, NT5C3B, NT5DC1, NT5DC2, NT5DC3, NT5DC4, NT5E, NT5M, NTAN1, NTAQ1, NTF3,
NTF4, NTHL1, NTMT1, NTN1, NTN3, NTN4, NTNG1, NTNG2, NTPCR, NTRK1, NTRK2, NTSR1, NUAK1, NUAK2, NUB1, NUBP1, NUBP2, NUBPL, NUCB1, NUCB2, NUCKS1, NUCLEOLIN, NUDC, NUDCD1, NUDCD2,
NUDCD3, NUDT1, NUDT12, NUDT13, NUDT14, NUDT15, NUDT16, NUDT16L1, NUDT17, NUDT18, NUDT19, NUDT2, NUDT21, NUDT22, NUDT3, NUDT4, NUDT4B, NUDT5, NUDT6, NUDT7, NUDT8, NUDT9, NUF2, NUFIP1, NUFIP2,
NUMA1, NUMB, NUMBL, NUP107, NUP133, NUP153, NUP155, NUP160, NUP188, NUP205, NUP210, NUP214, NUP35, NUP37, NUP42, NUP43, NUP50, NUP54, NUP58, NUP62, NUP62CL, NUP85, NUP88, NUP93, NUP98,
NUPR1, NUS1, NUSAP1, NUTF2, NUTM1, NVL, NWD1, NXF1, NXN, NXNL2, NXPE1, NXPE2, NXPE3, NXPE4, NXPH3, NXPH4, NXT1, NXT2, NYAP1, OAF, OARD1, OAS1, OAS2, OAS3, OASL,
OAT, OAZ1, OAZ2, OAZ3, OBI1, OBSCN, OBSCN-AS1, OBSL1, OCC1, OCEL1, OCIAD1, OCIAD2, OCLN, OCM, OCRL, ODAD1, ODAD3, ODAD4, ODC1, ODF2, ODF2L, ODR4, OFD1, OGA, OGDH,
OGDHL, OGFOD1, OGFOD2, OGFOD3, OGFR, OGFRL1, OGG1, OGT, OIP5, OLA1, OLFM1, OLFM2, OLFM3, OLFML2A, OLFML3, OLIG2, OLR1, OMA1, OMG, ONECUT1, ONECUT2, OOEP, OPA1, OPA3, OPHN1,
OPLAH, OPN3, OPN5, OPRD1, OPRL1, OPRM1, OPTN, OR10S1, ORAI1, ORAI3, ORC1, ORC2, ORC3, ORC4, ORC5, ORC6, ORMDL1, ORMDL2, ORMDL3, OS9, OSBP, OSBP2, OSBPL10, OSBPL11, OSBPL1A,
OSBPL2, OSBPL3, OSBPL5, OSBPL6, OSBPL7, OSBPL8, OSBPL9, OSCAR, OSCP1, OSER1, OSGEP, OSGEPL1, OSGIN1, OSGIN2, OSMR, OSR2, OST4, OSTC, OSTF1, OSTM1, OTOP2, OTUB1, OTUB2, OTUD1, OTUD3,
OTUD4, OTUD5, OTUD6B, OTUD7A, OTUD7B, OTULIN, OTULINL, OTX1, OVCA2, OVOL1, OVOL2, OXA1L, OXCT1, OXLD1, OXNAD1, OXR1, OXSM, OXSR1, OXTR, P2RX1, P2RX4, P2RX5, P2RX6, P2RY1, P2RY2,
P2RY6, P3H1, P3H2, P3H3, P3H4, P4HA1, P4HA2, P4HA3, P4HB, P4HTM, PA2G4, PAAF1, PAAT, PABIR1, PABIR2, PABIR3, PABPC1, PABPC1L, PABPC4, PABPC4L, PABPN1, PACC1, PACRG, PACRGL, PACS1,
PACS2, PACSIN1, PACSIN2, PACSIN3, PADI1, PADI2, PADI4, PAF1, PAFAH1B1, PAFAH1B2, PAFAH1B3, PAFAH2, PAG1, PAGR1, PAH, PAICS, PAIP1, PAIP2, PAIP2B, PAK1, PAK1IP1, PAK2, PAK3, PAK4, PAK6,
PALB2, PALD1, PALLD, PALM, PALM2AKAP2, PALM3, PALS1, PALS2, PAM, PAM16, PAMR1, PAN2, PAN3, PANK1, PANK2, PANK3, PANK4, PANO1, PANX1, PANX2, PAOX, PAPLN, PAPOLA, PAPOLG, PAPSS1,
PAPSS2, PAQR3, PAQR4, PAQR5, PAQR7, PAQR8, PAQR9, PARD3, PARD3B, PARD6A, PARD6B, PARG, PARK7, PARL, PARM1, PARN, PARP1, PARP10, PARP11, PARP12, PARP14, PARP15, PARP16, PARP2, PARP3,
PARP4, PARP6, PARP8, PARP9, PARPBP, PARS2, PARVA, PARVG, PASK, PATJ, PATL1, PATL2, PATZ1, PAWR, PAX2, PAX3, PAX5, PAX6, PAX8, PAX9, PAXBP1, PAXIP1, PAXX, PBDC1, PBK,
PBLD, PBRM1, PBX1, PBX2, PBX3, PBX4, PBXIP1, PC, PCBD1, PCBD2, PCBP1, PCBP2, PCBP3, PCBP4, PCCA, PCCB, PCDH1, PCDH10, PCDH12, PCDH17, PCDH18, PCDH19, PCDH7, PCDH9, PCDHAC1,
PCDHAC2, PCDHB8, PCDHGC3, PCED1A, PCF11, PCGF1, PCGF2, PCGF3, PCGF5, PCGF6, PCID2, PCIF1, PCK1, PCK2, PCLAF, PCLO, PCM1, PCMT1, PCMTD1, PCMTD2, PCNA, PCNP, PCNT, PCNX1, PCNX2,
PCNX3, PCNX4, PCOLCE, PCOLCE2, PCSK1N, PCSK2, PCSK4, PCSK5, PCSK6, PCSK7, PCSK9, PCTP, PCYOX1, PCYOX1L, PCYT1A, PCYT2, PDAP1, PDCD1, PDCD10, PDCD11, PDCD2, PDCD4, PDCD5, PDCD6, PDCD6IP,
PDCD7, PDCL, PDCL3, PDE10A, PDE11A, PDE12, PDE1A, PDE1B, PDE1C, PDE2A, PDE3A, PDE3B, PDE4A, PDE4B, PDE4C, PDE4D, PDE4DIP, PDE5A, PDE6B, PDE6D, PDE7A, PDE8A, PDE9A, PDF, PDGFA,
PDGFB, PDGFC, PDGFRA, PDGFRB, PDHA1, PDHB, PDHX, PDIA3, PDIA4, PDIA5, PDIA6, PDIK1L, PDK1, PDK2, PDK3, PDK4, PDLIM1, PDLIM2, PDLIM5, PDLIM7, PDP1, PDP2, PDPK1, PDPN, PDPR,
PDRG1, PDS5A, PDS5B, PDSS1, PDSS2, PDXDC1, PDXK, PDXP, PDZD11, PDZD2, PDZD4, PDZD7, PDZD8, PDZK1, PDZK1IP1, PDZRN3, PEA15, PEAK1, PEAR1, PEBP4, PECAM1, PECR, PEDS1, PEDS1-UBE2V1, PEF1,
PEG10, PELI1, PELI2, PELI3, PELO, PELP1, PEMT, PEPD, PER1, PER2, PER3, PERM1, PERP, PES1, PET100, PET117, PEX1, PEX10, PEX11A, PEX11B, PEX11G, PEX12, PEX13, PEX14, PEX16,
PEX19, PEX26, PEX3, PEX39, PEX5, PEX5L, PEX6, PEX7, PFAS, PFDN1, PFDN2, PFDN4, PFDN5, PFDN6, PFKFB1, PFKFB2, PFKFB3, PFKFB4, PFKL, PFKM, PFKP, PFN1, PFN2, PFN3, PFN4,
PGAM1, PGAM5, PGAP1, PGAP2, PGAP3, PGAP4, PGAP6, PGBD1, PGBD2, PGBD3, PGBD4, PGBD5, PGCKA1, PGD, PGF, PGGHG, PGGT1B, PGK1, PGLS, PGM1, PGM2, PGM2L1, PGM3, PGM5, PGP,
PGPEP1, PGRMC1, PGRMC2, PGS1, PHACTR2, PHACTR3, PHACTR4, PHAF1, PHAX, PHB1, PHB2, PHC1, PHC2, PHC3, PHETA1, PHETA2, PHF1, PHF10, PHF11, PHF12, PHF13, PHF14, PHF19, PHF2, PHF20,
PHF20L1, PHF21A, PHF23, PHF3, PHF5A, PHF6, PHF7, PHF8, PHGDH, PHGR1, PHIP, PHKA2, PHKB, PHKG2, PHLDA1, PHLDA2, PHLDA3, PHLDB1, PHLDB2, PHLDB3, PHLPP1, PHLPP2, PHOSPHO1, PHOSPHO2, PHPT1,
PHRF1, PHTF1, PHTF2, PHYH, PHYHD1, PHYHIP, PHYHIPL, PHYKPL, PI16, PI3, PI4K2A, PI4K2B, PI4KA, PI4KB, PIANP, PIAS1, PIAS3, PIAS4, PIBF1, PICALM, PICK1, PIDD1, PIERCE1, PIERCE2, PIEZO1,
PIEZO2, PIF1, PIGA, PIGB, PIGBOS1, PIGC, PIGF, PIGG, PIGH, PIGK, PIGL, PIGM, PIGN, PIGO, PIGP, PIGQ, PIGS, PIGT, PIGU, PIGV, PIGW, PIGX, PIGY, PIGZ, PIH1D1,
PIH1D2, PIK3AP1, PIK3C2A, PIK3C2B, PIK3C2G, PIK3C3, PIK3CA, PIK3CB, PIK3CD, PIK3IP1, PIK3R1, PIK3R2, PIK3R3, PIK3R4, PIK3R6, PIKFYVE, PILRA, PIM1, PIM2, PIM3, PIMREG, PIN1, PIN4, PINK1, PINLYP,
PINX1, PIP4K2A, PIP4K2B, PIP4K2C, PIP4P1, PIP4P2, PIP5K1A, PIP5K1B, PIP5K1C, PIP5KL1, PIPOX, PIR, PISD, PITHD1, PITPNA, PITPNB, PITPNC1, PITPNM1, PITPNM2, PITPNM3, PITRM1, PITX1, PITX2, PITX3, PIWIL1,
PIWIL2, PIWIL4, PJA1, PJA2, PJVK, PKD1, PKD1L2, PKD2, PKD2L2, PKDCC, PKIA, PKIB, PKIG, PKM, PKMYT1, PKN1, PKN2, PKN3, PKNOX1, PKNOX2, PKP1, PKP2, PKP3, PKP4, PLA2G12A,
PLA2G15, PLA2G2E, PLA2G2F, PLA2G4B, PLA2G4C, PLA2G4D, PLA2G6, PLA2R1, PLAA, PLAAT2, PLAAT3, PLAAT5, PLAC8, PLAG1, PLAGL2, PLAT, PLAU, PLAUR, PLB1, PLBD1, PLBD2, PLCB1, PLCB2, PLCB3, PLCB4,
PLCD1, PLCD3, PLCG1, PLCG2, PLCH1, PLCH2, PLCL1, PLCL2, PLCXD1, PLCXD2, PLD1, PLD2, PLD3, PLD4, PLD6, PLEC, PLEK2, PLEKHA1, PLEKHA2, PLEKHA3, PLEKHA5, PLEKHA6, PLEKHA7, PLEKHA8, PLEKHB1,
PLEKHB2, PLEKHF1, PLEKHF2, PLEKHG1, PLEKHG2, PLEKHG3, PLEKHG4, PLEKHG4B, PLEKHG5, PLEKHG6, PLEKHG7, PLEKHH1, PLEKHH2, PLEKHH3, PLEKHJ1, PLEKHM1, PLEKHM2, PLEKHM3, PLEKHN1, PLEKHO1, PLEKHO2, PLEKHS1, PLGRKT, PLIN1, PLIN2,
PLIN3, PLIN5, PLK1, PLK2, PLK3, PLK4, PLLP, PLOD1, PLOD2, PLOD3, PLP1, PLP2, PLPBP, PLPP1, PLPP2, PLPP3, PLPP5, PLPP6, PLPPR2, PLRG1, PLS1, PLS3, PLSCR1, PLSCR2, PLSCR3,
PLSCR4, PLTP, PLXDC1, PLXDC2, PLXNA1, PLXNA2, PLXNA3, PLXNA4, PLXNB1, PLXNB2, PLXNB3, PLXND1, PM20D2, PMAIP1, PMEL, PMEPA1, PMF1, PML, PMM1, PMM2, PMP22, PMPCA, PMPCB, PMS1, PMS2,
PMVK, PNCK, PNISR, PNKD, PNKP, PNMA1, PNMA2, PNMT, PNN, PNO1, PNP, PNPLA1, PNPLA2, PNPLA3, PNPLA4, PNPLA6, PNPLA7, PNPLA8, PNPO, PNPT1, PNRC1, PNRC2, POC1A, POC1B, POC1B-GALNT4,
POC5, PODNL1, PODXL2, POF1B, POFUT1, POFUT2, POFUT3, POFUT4, POGK, POGLUT1, POGLUT2, POGLUT3, POGZ, POLA1, POLA2, POLB, POLD1, POLD2, POLD3, POLD4, POLDIP2, POLDIP3, POLE, POLE2, POLE3,
POLE4, POLG, POLG2, POLH, POLI, POLK, POLL, POLM, POLN, POLQ, POLR1A, POLR1B, POLR1C, POLR1D, POLR1E, POLR1F, POLR1G, POLR1H, POLR2A, POLR2B, POLR2C, POLR2D, POLR2E, POLR2F, POLR2G,
POLR2H, POLR2I, POLR2J, POLR2J3, POLR2K, POLR2L, POLR2M, POLR3A, POLR3B, POLR3C, POLR3D, POLR3E, POLR3F, POLR3G, POLR3GL, POLR3H, POLR3K, POLRMT, POM121, POM121C, POM121L2, POMGNT1, POMGNT2, POMK, POMP,
POMT1, POMT2, PON2, PON3, POP1, POP4, POP5, POP7, POPDC1, POPDC3, POR, PORCN, POT1, POU2AF1, POU2AF3, POU2F1, POU2F2, POU2F3, POU3F1, POU3F2, POU4F1, POU4F3, POU6F1, POU6F2, PPA1,
PPA2, PPAN, PPARA, PPARD, PPARG, PPARGC1A, PPARGC1B, PPAT, PPCDC, PPCS, PPDPF, PPEF1, PPFIA1, PPFIA2, PPFIA3, PPFIA4, PPFIBP1, PPFIBP2, PPHLN1, PPIA, PPIB, PPIC, PPID, PPIE, PPIF,
PPIG, PPIH, PPIL1, PPIL2, PPIL3, PPIL4, PPIL6, PPIP5K2, PPL, PPM1A, PPM1B, PPM1D, PPM1E, PPM1F, PPM1G, PPM1H, PPM1J, PPM1K, PPM1L, PPM1M, PPM1N, PPME1, PPOX, PPP1CA, PPP1CB,
PPP1CC, PPP1R10, PPP1R11, PPP1R12A, PPP1R12B, PPP1R12C, PPP1R13B, PPP1R13L, PPP1R14A, PPP1R14B, PPP1R14C, PPP1R14D, PPP1R15A, PPP1R15B, PPP1R16A, PPP1R16B, PPP1R18, PPP1R1B, PPP1R2, PPP1R21, PPP1R26, PPP1R35, PPP1R36, PPP1R37, PPP1R3B,
PPP1R3C, PPP1R3D, PPP1R3E, PPP1R3F, PPP1R3G, PPP1R42, PPP1R7, PPP1R8, PPP1R9A, PPP1R9B, PPP2CA, PPP2CB, PPP2R1A, PPP2R1B, PPP2R2A, PPP2R2C, PPP2R2D, PPP2R3A, PPP2R3B, PPP2R3C, PPP2R5A, PPP2R5B, PPP2R5C, PPP2R5D, PPP2R5E,
PPP3CA, PPP3CB, PPP3CC, PPP3R1, PPP4C, PPP4R1, PPP4R2, PPP4R3A, PPP4R3B, PPP4R4, PPP5C, PPP5D1P, PPP6C, PPP6R1, PPP6R2, PPP6R3, PPRC1, PPT1, PPT2, PPTC7, PPWD1, PQBP1, PRAC1, PRAC2, PRADC1,
PRAF2, PRAG1, PRAME, PRAP1, PRB1, PRB4, PRC1, PRCC, PRCD, PRCP, PRDM1, PRDM10, PRDM11, PRDM15, PRDM16, PRDM2, PRDM4, PRDM8, PRDM9, PRDX1, PRDX2, PRDX3, PRDX4, PRDX5, PRDX6,
PREB, PRELID1, PRELID2, PRELID3A, PRELID3B, PRELP, PREP, PREPL, PREX1, PRH1, PRICKLE1, PRICKLE2, PRICKLE3, PRICKLE4, PRIM1, PRIM2, PRIMA1, PRIMPOL, PRKAA1, PRKAA2, PRKAB1, PRKAB2, PRKACA, PRKACB, PRKAG1,
PRKAG2, PRKAR1A, PRKAR1B, PRKAR2A, PRKAR2B, PRKCA, PRKCD, PRKCE, PRKCG, PRKCH, PRKCI, PRKCQ, PRKCSH, PRKCZ, PRKD1, PRKD2, PRKD3, PRKDC, PRKG1, PRKG2, PRKN, PRKRA, PRKRIP1, PRKX, PRLR,
PRM3, PRMT1, PRMT2, PRMT2IP, PRMT3, PRMT5, PRMT6, PRMT7, PRMT9, PRND, PRNP, PROCA1, PROCR, PROK2, PROKR1, PROM1, PROM2, PRORP, PROS1, PROSER1, PROSER2, PROSER3, PROX1, PRP4K, PRPF18,
PRPF19, PRPF3, PRPF31, PRPF38A, PRPF38B, PRPF39, PRPF4, PRPF40A, PRPF40B, PRPF6, PRPF8, PRPH, PRPS1, PRPSAP1, PRPSAP2, PRR11, PRR12, PRR13, PRR14, PRR14L, PRR15, PRR15L, PRR19, PRR29, PRR3,
PRR34, PRR4, PRR5, PRR5-ARHGAP8, PRR5L, PRR7, PRRC1, PRRC2A, PRRC2B, PRRC2C, PRRG1, PRRG2, PRRG4, PRRT1, PRRT1B, PRRT2, PRRT3, PRRT4, PRRX2, PRSS12, PRSS16, PRSS22, PRSS23, PRSS27, PRSS3,
PRSS36, PRSS45P, PRSS48, PRSS50, PRSS51, PRSS8, PRTFDC1, PRTG, PRUNE1, PRUNE2, PRX, PRXL2A, PRXL2B, PRXL2C, PSAP, PSAPL1, PSAT1, PSCA, PSD, PSD2, PSD3, PSD4, PSEN1, PSEN2, PSENEN,
PSG11, PSIP1, PSKH1, PSKH2, PSMA1, PSMA2, PSMA3, PSMA4, PSMA5, PSMA6, PSMA7, PSMB1, PSMB10, PSMB2, PSMB3, PSMB4, PSMB5, PSMB6, PSMB7, PSMB8, PSMB9, PSMC1, PSMC2, PSMC3, PSMC3IP,
PSMC4, PSMC5, PSMC6, PSMD1, PSMD10, PSMD11, PSMD12, PSMD13, PSMD14, PSMD2, PSMD3, PSMD4, PSMD5, PSMD6, PSMD7, PSMD8, PSMD9, PSME1, PSME2, PSME3, PSME3IP1, PSME4, PSMF1, PSMG1, PSMG2,
PSMG3, PSMG4, PSORS1C1, PSPC1, PSPH, PSPN, PSRC1, PSTK, PSTPIP1, PTAFR, PTAR1, PTBP1, PTBP2, PTBP3, PTCD1, PTCD2, PTCD3, PTCH1, PTCH2, PTDSS1, PTDSS2, PTEN, PTER, PTGDS, PTGER1,
PTGER2, PTGER3, PTGER4, PTGES, PTGES2, PTGES3, PTGES3L, PTGFRN, PTGR1, PTGR2, PTGR3, PTGS2, PTH1R, PTH2R, PTHLH, PTK2, PTK2B, PTK6, PTK7, PTMA, PTMS, PTOV1, PTP4A1, PTP4A2, PTP4A3,
PTPA, PTPDC1, PTPMT1, PTPN1, PTPN11, PTPN12, PTPN13, PTPN14, PTPN18, PTPN2, PTPN21, PTPN22, PTPN23, PTPN4, PTPN5, PTPN6, PTPN7, PTPN9, PTPRA, PTPRB, PTPRD, PTPRE, PTPRF, PTPRG, PTPRH,
PTPRJ, PTPRK, PTPRN2, PTPRO, PTPRS, PTPRU, PTRH1, PTRH2, PTRHD1, PTS, PTTG1, PTTG1IP, PUF60, PUM1, PUM2, PUM3, PURA, PURB, PURG, PUS1, PUS10, PUS7, PUS7L, PUSL1, PVALB,
PVR, PWP1, PWWP2A, PWWP2B, PWWP3A, PXDC1, PXK, PXMP2, PXMP4, PXN, PXT1, PXYLP1, PYCARD, PYCR1, PYCR2, PYCR3, PYGB, PYGL, PYGO1, PYGO2, PYM1, PYROXD1, PYROXD2, PYURF, QARS1,
QDPR, QKI, QNG1, QPCT, QPCTL, QRFP, QRFPR, QRICH1, QRSL1, QSER1, QSOX1, QSOX2, QTGAL, QTMAN, QTRT1, QTRT2, R3HCC1, R3HCC1L, R3HDM1, R3HDM2, R3HDM4, RAB10, RAB11A, RAB11B, RAB11FIP1,
RAB11FIP2, RAB11FIP3, RAB11FIP4, RAB11FIP5, RAB12, RAB13, RAB14, RAB15, RAB17, RAB18, RAB19, RAB1A, RAB1B, RAB20, RAB21, RAB22A, RAB23, RAB24, RAB25, RAB26, RAB27A, RAB28, RAB29, RAB2A, RAB2B,
RAB30, RAB31, RAB32, RAB33A, RAB33B, RAB34, RAB35, RAB36, RAB37, RAB39A, RAB39B, RAB3A, RAB3C, RAB3D, RAB3GAP1, RAB3GAP2, RAB3IL1, RAB3IP, RAB40B, RAB40C, RAB43, RAB4A, RAB4B, RAB5A, RAB5B,
RAB5C, RAB5IF, RAB6A, RAB6B, RAB7A, RAB8A, RAB8B, RAB9A, RABAC1, RABEP1, RABEP2, RABEPK, RABGAP1, RABGAP1L, RABGEF1, RABGGTA, RABGGTB, RABIF, RABL2A, RABL2B, RABL3, RABL6, RAC1, RAC2, RAC3,
RACGAP1, RACK1, RAD1, RAD17, RAD18, RAD21, RAD23A, RAD23B, RAD50, RAD51, RAD51AP1, RAD51AP2, RAD51B, RAD51C, RAD51D, RAD52, RAD54B, RAD54L, RAD9A, RAD9B, RADIL, RADX, RAE1, RAET1E, RAET1L,
RAF1, RAG1, RAI1, RAI14, RALA, RALB, RALBP1, RALGAPA1, RALGAPA2, RALGAPB, RALGDS, RALGPS1, RALY, RAMAC, RAMP1, RAN, RANBP1, RANBP10, RANBP17, RANBP2, RANBP3, RANBP6, RANBP9, RANGAP1, RANGRF,
RAP1A, RAP1B, RAP1GAP, RAP1GAP2, RAP1GDS1, RAP2A, RAP2B, RAP2C, RAPGEF1, RAPGEF2, RAPGEF3, RAPGEF4, RAPGEF5, RAPGEF6, RAPGEFL1, RAPH1, RARA, RARB, RARG, RARRES1, RARS1, RARS2, RASA1, RASA2, RASAL1,
RASAL2, RASAL3, RASD1, RASD2, RASEF, RASGEF1A, RASGEF1B, RASGRF2, RASGRP1, RASGRP2, RASGRP4, RASIP1, RASL11A, RASL11B, RASSF1, RASSF10, RASSF2, RASSF3, RASSF4, RASSF5, RASSF6, RASSF7, RASSF8, RASSF9, RAVER1,
RAVER2, RB1, RB1CC1, RBAK, RBAK-RBAKDN, RBBP4, RBBP5, RBBP6, RBBP7, RBBP8, RBBP8NL, RBBP9, RBCK1, RBFA, RBFOX2, RBFOX3, RBIS, RBKS, RBL1, RBL2, RBM10, RBM11, RBM12, RBM12B, RBM14,
RBM15, RBM15B, RBM17, RBM18, RBM19, RBM20, RBM22, RBM23, RBM25, RBM26, RBM27, RBM28, RBM3, RBM33, RBM34, RBM38, RBM39, RBM4, RBM42, RBM43, RBM45, RBM47, RBM48, RBM4B, RBM5,
RBM6, RBM7, RBM8A, RBMS1, RBMS2, RBMX, RBMX2, RBMXL1, RBP1, RBP5, RBP7, RBPJ, RBPMS, RBSN, RBX1, RC3H1, RC3H2, RCAN1, RCAN2, RCAN3, RCBTB1, RCBTB2, RCC1, RCC1L, RCC2,
RCCD1, RCE1, RCHY1, RCL1, RCN1, RCN2, RCN3, RCOR1, RCOR2, RCOR3, RDH10, RDH11, RDH12, RDH13, RDH14, RDH5, RDM1, RDX, REC8, RECQL, RECQL4, RECQL5, REEP3, REEP4, REEP5,
REEP6, REG4, REL, RELA, RELB, RELCH, RELL1, RELL2, RELT, RENBP, REPIN1, REPS1, REPS2, RER1, RERE, RERG, RERGL, RESF1, REST, RET, RETNLB, RETREG1, RETREG2, RETREG3, RETSAT,
REV1, REV3L, REX1BD, REXO1, REXO2, REXO4, REXO5, RFC1, RFC2, RFC3, RFC4, RFC5, RFESD, RFFL, RFK, RFLNA, RFNG, RFPL2, RFT1, RFTN1, RFWD3, RFX1, RFX2, RFX3, RFX4,
RFX5, RFX7, RFXANK, RFXAP, RGCC, RGL1, RGL2, RGL3, RGMA, RGMB, RGP1, RGR, RGS1, RGS10, RGS11, RGS12, RGS14, RGS16, RGS17, RGS19, RGS2, RGS20, RGS3, RGS5, RGS6,
RGS7, RGS9, RGS9BP, RHBDD1, RHBDD2, RHBDD3, RHBDF1, RHBDF2, RHBDL1, RHBDL2, RHBDL3, RHBG, RHCE, RHEB, RHEBL1, RHEX, RHOA, RHOB, RHOBTB1, RHOBTB2, RHOBTB3, RHOC, RHOD, RHOF, RHOG,
RHOQ, RHOT1, RHOT2, RHOV, RHPN1, RHPN2, RIBC1, RIBC2, RIC1, RIC3, RIC8A, RIC8B, RICTOR, RIDA, RIF1, RIGI, RILP, RILPL1, RILPL2, RIMKLB, RIMOC1, RIMS1, RIMS3, RIN1, RIN2,
RIN3, RING1, RINL, RINT1, RIOK1, RIOK2, RIOK3, RIOX1, RIOX2, RIPK1, RIPK2, RIPK3, RIPK4, RIPOR1, RIPOR2, RIPPLY2, RIT1, RITA1, RLF, RLIG1, RLIM, RMC1, RMDN1, RMDN2, RMDN3,
RMI1, RMI2, RMND1, RMND5A, RMND5B, RMP64, RNASE11, RNASE4, RNASE7, RNASEH1, RNASEH2A, RNASEH2B, RNASEH2C, RNASEK, RNASEK-C17orf49, RNASEL, RNASET2, RND1, RND2, RND3, RNF10, RNF103, RNF11, RNF113A, RNF114,
RNF115, RNF121, RNF122, RNF123, RNF125, RNF126, RNF128, RNF13, RNF130, RNF135, RNF138, RNF139, RNF14, RNF141, RNF144A, RNF144B, RNF145, RNF146, RNF149, RNF150, RNF151, RNF152, RNF157, RNF166, RNF167,
RNF168, RNF169, RNF170, RNF181, RNF182, RNF185, RNF186, RNF187, RNF19A, RNF19B, RNF2, RNF20, RNF207, RNF208, RNF212, RNF213, RNF214, RNF215, RNF216, RNF217, RNF220, RNF223, RNF224, RNF225, RNF227,
RNF24, RNF25, RNF26, RNF31, RNF32, RNF34, RNF38, RNF39, RNF4, RNF40, RNF41, RNF43, RNF44, RNF5, RNF6, RNF7, RNF8, RNFT1, RNFT2, RNGTT, RNH1, RNLS, RNMT, RNPC3, RNPEP,
RNPEPL1, RNPS1, RO60, ROBO1, ROBO2, ROBO3, ROCK1, ROCK2, ROGDI, ROM1, ROMO1, ROPN1L, ROR1, RORA, RORC, RP1, RP2, RP9, RPA1, RPA2, RPA3, RPAIN, RPAP1, RPAP2, RPAP3,
RPE, RPF1, RPF2, RPGR, RPGRIP1L, RPH3AL, RPIA, RPL10, RPL10A, RPL11, RPL12, RPL13, RPL13A, RPL14, RPL15, RPL17, RPL17-C18orf32, RPL18, RPL18A, RPL19, RPL21, RPL22, RPL22L1, RPL23, RPL23A,
RPL24, RPL26, RPL26L1, RPL27, RPL27A, RPL28, RPL29, RPL3, RPL30, RPL31, RPL32, RPL34, RPL35, RPL35A, RPL36, RPL36A, RPL36A-HNRNPH2, RPL36AL, RPL37, RPL37A, RPL38, RPL39, RPL39L, RPL3L, RPL4,
RPL41, RPL5, RPL6, RPL7, RPL7A, RPL7L1, RPL8, RPL9, RPLP0, RPLP1, RPLP2, RPN1, RPN2, RPP14, RPP21, RPP25, RPP25L, RPP30, RPP38, RPP40, RPRD1A, RPRD1B, RPRD2, RPRM, RPS10,
RPS10-NUDT3, RPS11, RPS12, RPS13, RPS14, RPS15, RPS15A, RPS16, RPS17, RPS18, RPS19, RPS19BP1, RPS2, RPS20, RPS21, RPS23, RPS24, RPS25, RPS26, RPS27, RPS27A, RPS27L, RPS28, RPS29, RPS3,
RPS3A, RPS4X, RPS5, RPS6, RPS6KA1, RPS6KA2, RPS6KA3, RPS6KA4, RPS6KA5, RPS6KB2, RPS6KC1, RPS7, RPS8, RPS9, RPSA, RPTOR, RPUSD1, RPUSD2, RPUSD3, RPUSD4, RRAD, RRAGA, RRAGB, RRAGC, RRAGD,
RRAS, RRAS2, RRBP1, RREB1, RRM1, RRM2, RRM2B, RRN3, RRP1, RRP12, RRP15, RRP1B, RRP36, RRP7A, RRP8, RRP9, RRS1, RSAD1, RSAD2, RSBN1, RSBN1L, RSF1, RSL1D1, RSL24D1, RSPH1,
RSPH14, RSPH3, RSPO1, RSPRY1, RSRC1, RSRC2, RSRP1, RSU1, RTBDN, RTCA, RTEL1, RTEL1-TNFRSF6B, RTF1, RTF2, RTKN, RTKN2, RTL10, RTL5, RTL6, RTL8A, RTL8B, RTL8C, RTN1, RTN2, RTN3,
RTN4, RTN4IP1, RTN4R, RTN4RL1, RTN4RL2, RTRAF, RTTN, RUBCN, RUFY1, RUFY2, RUFY3, RUFY4, RUMY2, RUNDC1, RUNDC3A, RUNDC3B, RUNX1, RUNX1T1, RUNX3, RUSC1, RUSC2, RUSF1, RUVBL1, RUVBL2, RWDD1,
RWDD2A, RWDD2B, RWDD3, RWDD4, RXFP1, RXFP4, RXRA, RXRB, RXRG, RXYLT1, RYBP, RYK, RYR2, RYR3, S100A1, S100A10, S100A11, S100A13, S100A14, S100A16, S100A2, S100A3, S100A4, S100A6, S100A8,
S100A9, S100P, S100PBP, S1PR1, S1PR2, SAAL1, SAC3D1, SACK1A, SACK1B, SACK1D, SACK1E, SACK1F, SACK1G, SACK1H, SACM1L, SACS, SAE1, SAFB, SAFB2, SALL1, SALL2, SAMD10, SAMD11, SAMD12, SAMD13,
SAMD3, SAMD4A, SAMD4B, SAMD5, SAMD8, SAMD9, SAMD9L, SAMHD1, SAMM50, SAMTOR, SANBR, SAP130, SAP18, SAP30, SAP30BP, SAP30L, SAPCD2, SAR1A, SAR1B, SARAF, SARM1, SARNP, SARS1, SARS2, SART1,
SART3, SASH1, SASS6, SAT1, SAT2, SATB1, SATB2, SATL1, SAV1, SAXO1, SAXO2, SAXO4, SAXO5, SAXO6, SAYSD1, SBDS, SBF1, SBF2, SBK1, SBNO1, SBNO2, SBSPON, SC5D, SCAF1, SCAF11,
SCAF4, SCAF8, SCAI, SCAMP1, SCAMP2, SCAMP3, SCAMP4, SCAMP5, SCAND1, SCAND3, SCAP, SCAPER, SCARA5, SCARB1, SCARB2, SCARF2, SCCPDH, SCD, SCD5, SCEL, SCFD1, SCFD2, SCG3, SCGB1A1, SCGB1D2,
SCGB2B2, SCGB3A1, SCIN, SCLT1, SCLY, SCMH1, SCML1, SCN1B, SCN2A, SCN3B, SCN4A, SCN4B, SCN5A, SCN8A, SCN9A, SCNM1, SCNN1A, SCO1, SCO2, SCOC, SCP2, SCPEP1, SCRIB, SCRN1, SCRN2,
SCRN3, SCRT1, SCUBE1, SCUBE2, SCYGR2, SCYL1, SCYL2, SCYL3, SDAD1, SDC1, SDC2, SDC3, SDC4, SDCBP, SDCBP2, SDCCAG8, SDE2, SDF2, SDF2L1, SDF4, SDHA, SDHAF1, SDHAF2, SDHAF3, SDHAF4,
SDHB, SDHC, SDHD, SDK1, SDK2, SDR16C5, SDR39U1, SDR42E1, SDR9C7, SDSL, SEC11A, SEC11C, SEC13, SEC14L1, SEC14L2, SEC14L4, SEC14L5, SEC16A, SEC16B, SEC22A, SEC22B, SEC22C, SEC23A, SEC23B, SEC23IP,
SEC24A, SEC24B, SEC24C, SEC24D, SEC31A, SEC61A1, SEC61A2, SEC61B, SEC61G, SEC62, SEC63, SECISBP2, SECISBP2L, SECTM1, SEH1L, SEL1L, SEL1L2, SEL1L3, SELENBP1, SELENOF, SELENOH, SELENOI, SELENOK, SELENOM, SELENON,
SELENOO, SELENOP, SELENOS, SELENOT, SELENOW, SELL, SELP, SELPLG, SEM1, SEMA3A, SEMA3B, SEMA3C, SEMA3D, SEMA3E, SEMA3F, SEMA3G, SEMA4A, SEMA4B, SEMA4C, SEMA4D, SEMA4F, SEMA4G, SEMA5A, SEMA5B, SEMA6A,
SEMA6B, SEMA6C, SEMA6D, SEMA7A, SENP1, SENP2, SENP3, SENP3-EIF4A1, SENP5, SENP6, SENP7, SENP8, SEPHS1, SEPSECS, SEPTIN1, SEPTIN10, SEPTIN11, SEPTIN12, SEPTIN2, SEPTIN3, SEPTIN4, SEPTIN5, SEPTIN6, SEPTIN7, SEPTIN8,
SEPTIN9, SERAC1, SERBP1, SERF2, SERGEF, SERHL2, SERINC1, SERINC2, SERINC3, SERINC4, SERINC5, SERP1, SERPINA1, SERPINA4, SERPINA5, SERPINB1, SERPINB13, SERPINB2, SERPINB5, SERPINB6, SERPINB8, SERPINB9, SERPINE1, SERPINE2, SERPINF1,
SERPING1, SERPINH1, SERPINI1, SERTAD1, SERTAD2, SERTAD3, SERTAD4, SERTM1, SESN1, SESN2, SESN3, SESTD1, SET, SETD1A, SETD1B, SETD2, SETD3, SETD4, SETD5, SETD6, SETD7, SETD9, SETDB1, SETDB2, SETMAR,
SETX, SEZ6, SEZ6L2, SF1, SF3A1, SF3A2, SF3A3, SF3B1, SF3B2, SF3B3, SF3B4, SF3B5, SF3B6, SFI1, SFMBT1, SFMBT2, SFN, SFPQ, SFR1, SFSWAP, SFT2D1, SFT2D2, SFT2D3, SFTA2, SFTPD,
SFXN2, SFXN3, SFXN4, SFXN5, SGCA, SGCB, SGCE, SGK1, SGK2, SGK3, SGMS1, SGMS2, SGO1, SGO2, SGPL1, SGPP1, SGPP2, SGSH, SGSM1, SGSM2, SGSM3, SGTA, SGTB, SH2B1, SH2B2,
SH2B3, SH2D2A, SH2D3A, SH2D3C, SH2D4A, SH2D4B, SH2D5, SH2D6, SH2D7, SH3BGR, SH3BGRL2, SH3BGRL3, SH3BP1, SH3BP2, SH3BP4, SH3BP5, SH3BP5L, SH3D19, SH3GL1, SH3GL2, SH3GLB1, SH3GLB2, SH3KBP1, SH3PXD2A, SH3PXD2B,
SH3RF1, SH3RF2, SH3RF3, SH3TC1, SH3TC2, SH3YL1, SHANK2, SHANK3, SHARPIN, SHB, SHBG, SHC1, SHC2, SHC3, SHC4, SHCBP1, SHE, SHF, SHFL, SHH, SHISA3, SHISA5, SHISAL1, SHISAL2B, SHKBP1,
SHLD1, SHLD2, SHLD3, SHMT1, SHOC1, SHOC2, SHPK, SHPRH, SHQ1, SHROOM1, SHROOM3, SHROOM4, SHTN1, SIAE, SIAH1, SIAH2, SIAH3, SIDT2, SIGIRR, SIGMAR1, SIK2, SIK3, SIKE1, SIL1, SIM1,
SIM2, SIN3A, SIN3B, SINHCAF, SIPA1, SIPA1L1, SIPA1L3, SIRAL1, SIRAL2, SIRPA, SIRPG, SIRT1, SIRT2, SIRT3, SIRT4, SIRT5, SIRT6, SIRT7, SIVA1, SIX1, SIX2, SIX4, SIX5, SKA1, SKA2,
SKA3, SKAP1, SKAP2, SKI, SKIC2, SKIC3, SKIC8, SKIDA1, SKIL, SKP1, SKP2, SLA, SLAIN1, SLAIN2, SLBP, SLC10A1, SLC10A3, SLC10A7, SLC11A2, SLC12A2, SLC12A4, SLC12A5, SLC12A6, SLC12A7, SLC12A8,
SLC12A9, SLC13A3, SLC15A2, SLC15A3, SLC15A4, SLC16A1, SLC16A10, SLC16A13, SLC16A2, SLC16A3, SLC16A5, SLC16A6, SLC16A7, SLC16A8, SLC16A9, SLC17A5, SLC17A7, SLC17A9, SLC18B1, SLC19A1, SLC19A2, SLC19A3, SLC1A1, SLC1A3, SLC1A4
